Organism: Rattus norvegicus
Source: miRDB v6.0
Method: targets predicted by MirTarget, scored from 50 to 100; a score above 80 is most likely real

Predicted targets, score 80 to 90 (20):
Neurod4 Eif4e Ppip5k2 Flt3 Slc2a13 Mob1b Epsti1 Tcaim Il6st Tut4 Abca15 Purg Ahrr U2af1 Zfp189 Tmem33 Pou2af1 Hoxd13 Rnf128 Zdhhc21

Predicted targets, score 90 to 100 (8):
C16h8orf48 Clock Itpr2 Med7 Nckap1 Runx1t1 Tmem47 Wdr48

microRNA: rno-miR-34c-3p
